Phenotype: myotome development
Species: Danio rerio
Database: ZFIN single-gene phenotypes, by affected structure or process
Description: The progression of the myotome over time, from its formation to the mature structure. The myotome is the portion of the somite that will give rise to muscle.
Identifier: GO:0061055
Parent terms: is a animal gross anatomical part developmental process; part of somite development
Aspect: biological process

Genes whose perturbation gives this phenotype (11):
- casr (calcium sensing receptor): (disrupted) WT + MO1-casr ZDB-PUB-130825-2
- naa15a (N-alpha-acetyltransferase 15, NatA auxiliary subunit a): (process quality) WT + MO1-naa15a + MO4-tp53 ZDB-PUB-181207-2
- naa15b (N-alpha-acetyltransferase 15, NatA auxiliary subunit b): (process quality) WT + MO1-naa15b + MO4-tp53 ZDB-PUB-181207-2
- obscnb (obscurin, cytoskeletal calmodulin and titin-interacting RhoGEF b): (disrupted) WT + MO2-obscnb ZDB-PUB-120106-16
- pxna (paxillin a): (decreased process quality) pxna<sny6500/sny6500> ZDB-PUB-170321-14; (decreased process quality) WT + MO1-pxna ZDB-PUB-170321-14
- pxnb (paxillin b): (decreased process quality) pxnb<sny7100/sny7100> ZDB-PUB-170321-14
- setb (SET nuclear proto-oncogene b): (decreased process quality) ia10Tg + MO3-setb ZDB-PUB-210708-2
- stat5a (signal transducer and activator of transcription 5a): (disrupted) WT + MO2-stat5a ZDB-PUB-090217-41
- tbx6 (T-box transcription factor 6): (process quality) tbx6<te314a/te314a> ZDB-PUB-121210-11; (process quality) tbx6<ti1/ti1> ZDB-PUB-121210-11
- tcf15 (transcription factor 15): (decreased process quality) tcf15<stl159/stl159> ZDB-PUB-220714-5
- wdr11 (WD repeat domain 11): (disrupted) AB/TL + MO1-wdr11 ZDB-PUB-171222-2; (disrupted) AB/TL + MO2-wdr11 ZDB-PUB-171222-2
